Relations of Homo sapiens PDLIM2 in MSigDB transcription factor motif sets, through Pathway Commons

PDLIM2 has its expression controlled by ETS1; ETS2; FOXA1; GABPA; GABPB2; JUN; REPIN1; SMAD3; SP1; SPI1; STAT4; STAT6; TCF3; TFAP2A; TFAP2C; ZIC2.